GAD Gene-Disease Associations
Organism: Homo sapiens
Source: Harmonizome
Gene-disease associations curated from genetic association studies

cardiovascular diseases; diabetes mellitus, type 2; hyperglycemia; insulin resistance: ENPP1
  disease cluster belonging to disease group cardiovascular (Genetic Association Database)
apoplexy; coronary disease; coronary heart disease; myocardial infarction; stroke: KIF6
  disease cluster belonging to disease group cardiovascular (Genetic Association Database)
lipoprotein glomerulopathy: APOE
adenocarcinoma, bronchiolo-alveolar; lung neoplasms; neoplasm of lung: EGFR, KRAS
  disease cluster belonging to disease group cancer (Genetic Association Database)
myeloproliferative disorders; thrombophilia; thrombosis: JAK2
  disease cluster belonging to disease group unknown (Genetic Association Database)
crohn's disease; ulcerative colitis; pancolitis: TLR1, TLR2, TLR6
  disease cluster belonging to disease group immune (Genetic Association Database)
elevated fasting blood glucose levels: ACE
  disease cluster belonging to disease group metabolic (Genetic Association Database)
dyslipidemias; fatty liver; hypertension; insulin resistance; metabolic syndrome x: ADRB2
  disease cluster belonging to disease group metabolic (Genetic Association Database)
asthma; autoimmune diseases;: GSDMB, ORMDL3, ZPBP2
  disease cluster belonging to disease group immune (Genetic Association Database)
epstein-barr virus infections; lymphohistiocytosis, hemophagocytic: PRF1
  disease cluster belonging to disease group infection (Genetic Association Database)
breast cancer, male: AR, BRCA1, BRCA2, CHEK2
  disease cluster belonging to disease group cancer (Genetic Association Database)
cystic fibrosis; infertility, male; oligospermia: CFTR
  disease cluster belonging to disease group other (Genetic Association Database)
carcinoma, squamous cell; mouth neoplasms; precancerous conditions: MGMT
  disease cluster belonging to disease group cancer (Genetic Association Database)
adenocarcinoma; carcinoma, squamous cell; esophageal neoplasms: TP53
  disease cluster belonging to disease group cancer (Genetic Association Database)
lung neoplasms; neoplasm of lung ; tobacco use disorder: CHRNA6, CHRNB3, CYP2A6, CYP2B6
  disease cluster belonging to disease group cancer (Genetic Association Database)
bacterial infections; liver cirrhosis: TLR4
  disease cluster belonging to disease group infection (Genetic Association Database)
non-type 1 diabetes mellitus: GCGR, GCK
  disease cluster belonging to disease group other (Genetic Association Database)
apoplexy; brain ischemia; cardiovascular diseases; coronary disease; coronary heart disease; stroke: ADRB2
  disease cluster belonging to disease group cardiovascular (Genetic Association Database)
abortion, habitual; pregnancy complications, hematologic: F2
  disease cluster belonging to disease group reproduction (Genetic Association Database)
obesity, morbid; weight loss: FABP2, PPARG, UCP2
  disease cluster belonging to disease group metabolic (Genetic Association Database)
gastritis, chronic atrophic: ABO, FUT2, FUT3
  disease cluster belonging to disease group other (Genetic Association Database)
chromosome aberrations; chromosome abnormality; micronuclei, chromosome-defective: OGG1, XRCC1, XRCC3
  disease cluster belonging to disease group unknown (Genetic Association Database)
exfoliation syndrome; glaucoma, open-angle; pigmentation disorders: LOXL1
  disease cluster belonging to disease group vision (Genetic Association Database)
vessel stenosis: NOS3
  disease cluster belonging to disease group unknown (Genetic Association Database)
platelet reactivity and clopidogrel resistance: P2RY12
  disease cluster belonging to disease group pharmacogenomic (Genetic Association Database)
melanoma, sporadic primary: CDK4, CDKN2B, CDKN2C, TP53
  disease cluster belonging to disease group cancer (Genetic Association Database)
celiac disease; down syndrome: MAGI2, MYO9B, PARD3
  disease cluster belonging to disease group immune (Genetic Association Database)
hyperhomocysteinemia; lewy body disease; psychomotor disorders: APOE, BCHE
  disease cluster belonging to disease group metabolic (Genetic Association Database)
birth weight preterm delivery: PPARG
  disease cluster belonging to disease group reproduction (Genetic Association Database)
primary lung cancer.: ERCC5
  disease cluster belonging to disease group cancer (Genetic Association Database)
